Gene set: GOBP_REGULATION_OF_INFLAMMATORY_RESPONSE_TO_ANTIGENIC_STIMULUS
Species: Homo sapiens
Database: MSigDB 2026.2.Hs, GO biological process
Description: regulation of inflammatory response to antigenic stimulus
Exact source: GO:0002861

Members (40):
- PRKAR2B (protein kinase cAMP-dependent type II regulatory subunit beta)
- NLRP6 (NLR family pyrin domain containing 6)
- GNAS (GNAS complex locus)
- PRKAR1B (protein kinase cAMP-dependent type I regulatory subunit beta)
- FCGR2B (Fc gamma receptor IIb)
- MKRN2 (makorin ring finger protein 2)
- HLA-DRB1 (major histocompatibility complex, class II, DR beta 1)
- LYN (LYN proto-oncogene, Src family tyrosine kinase)
- SRC (SRC proto-oncogene, non-receptor tyrosine kinase)
- KARS1 (lysyl-tRNA synthetase 1)
- PSMB4 (proteasome 20S subunit beta 4)
- SYK (spleen associated tyrosine kinase)
- NPY5R (neuropeptide Y receptor Y5)
- YES1 (YES proto-oncogene 1, Src family tyrosine kinase)
- PRKAR2A (protein kinase cAMP-dependent type II regulatory subunit alpha)
- PLCG1 (phospholipase C gamma 1)
- PRKAR1A (protein kinase cAMP-dependent type I regulatory subunit alpha)
- BTK (Bruton tyrosine kinase)
- ZP3 (zona pellucida glycoprotein 3)
- RHBDF2 (rhomboid 5 homolog 2)
- FYN (FYN proto-oncogene, Src family tyrosine kinase)
- MIR302E (microRNA 302e)
- CCR7 (C-C motif chemokine receptor 7)
- HCK (HCK proto-oncogene, Src family tyrosine kinase)
- SELENOS (selenoprotein S)
- PARK7 (Parkinsonism associated deglycase)
- PLK2 (polo like kinase 2)
- HLA-E (major histocompatibility complex, class I, E)
- MIR105-1 (microRNA 105-1)
- PSMA1 (proteasome 20S subunit alpha 1)
- NPY (neuropeptide Y)
- CD81 (CD81 molecule)
- FGR (FGR proto-oncogene, Src family tyrosine kinase)
- FUT7 (fucosyltransferase 7)
- MAPK14 (mitogen-activated protein kinase 14)
- TREM2 (triggering receptor expressed on myeloid cells 2)
- PLA2G2D (phospholipase A2 group IID)
- MIR19B1 (microRNA 19b-1)
- MIR19A (microRNA 19a)
- FURIN (furin, paired basic amino acid cleaving enzyme)
